Phenotype: microdontia
Species: Mus musculus
Database: Mouse Genome Informatics, Mammalian Phenotype annotations of single-gene genotypes
Description: abnormal reduction in the size of one or more teeth
Identifier: MP:0030088
Synonyms: decreased tooth size; microdont; microdontism; reduced tooth size; small teeth; small tooth
Parent terms: is a abnormal tooth morphology
Child terms with annotated genes: small molars (12); small incisors (23)

Genes whose perturbation gives this phenotype (1):
- Sp6 (trans-acting transcription factor 6): Sp6<tm1.1Ibmm>/Sp6<tm1.1Ibmm> PMID:18297738

Further genes annotated to more specific terms (26):
- Amelx (amelogenin, X-linked)
- Bcl11b (B cell leukemia/lymphoma 11B)
- Chuk (conserved helix-loop-helix ubiquitous kinase)
- Ctnnb1 (catenin beta 1)
- Dlx5 (distal-less homeobox 5)
- Eda (ectodysplasin-A)
- Edar (ectodysplasin-A receptor)
- Edaradd (EDAR associated via death domain)
- Evc2 (EvC ciliary complex subunit 2)
- Fam20a (FAM20A, golgi associated secretory pathway pseudokinase)
- Fam20c (FAM20C, golgi associated secretory pathway kinase)
- Fgf10 (fibroblast growth factor 10)
- Gata3 (GATA binding protein 3)
- Gja1 (gap junction protein, alpha 1)
- Grem2 (gremlin 2, DAN family BMP antagonist)
- Irx1 (Iroquois homeobox 1)
- It (irregular teeth)
- Itga11 (integrin alpha 11)
- Lmna (lamin A)
- Lrp6 (low density lipoprotein receptor-related protein 6)
- Mmp14 (matrix metallopeptidase 14 (membrane-inserted))
- Nectin1 (nectin cell adhesion molecule 1)
- Ostm1 (osteopetrosis associated transmembrane protein 1)
- pc (phocomelic)
- Runx2 (runt related transcription factor 2)
- Wnt10a (WNT family member 10A)
